ACTH-independent macronodular adrenal hyperplasia
Homo sapiens, Enrichr library Rare Diseases AutoRIF ARCHS4 Predictions

Set type: genes associated with a disease
Resource: https://amp.pharm.mssm.edu/geneshot/

Genes (200):
DNAJC5, DVL3, SREBF2, NEURL4, ADD1, RAI1, ATXN2L, SPTBN1, HNRNPUL1, PBX2, LRP5, CYP11A1, DNM2, PRR12, INTS1, LSS, FOXO4, ACIN1, HIRA, ERF, C7, PIEZO1, ATN1, PEG3, NPLOC4,
PKD1, NCOR2, ST3GAL4, BLTP2, SDF4, SRCAP, DDB1, MAPK8IP3, PCNX3, PC, AOX1, CDK16, USP19, SCRIB, SCAP, ZSWIM8, GTF3C1, TMEM94, BTBD2, REPIN1, XAB2, AKT1, HCFC1, LAMB2, SCYL1,
FOSL2, SMG5, CERS2, ADIPOR2, SEC16A, C4B, SNRNP70, ACAP3, MED25, ABCD1, GRAMD1B, SLC38A10, GAK, PRRC2B, ATP1A1, SCAF1, TBC1D9B, CAMTA2, PRPF19, PHRF1, MINK1, SRRM2, RHOB, MAP3K5, TNS2,
UBR4, MGRN1, ATXN7L3, KHSRP, USF2, UPF1, PLEKHM2, AGPAT3, CCAR2, EXOC7, CYP21A2, ACADVL, FDXR, PTPN23, ALAD, POR, TMEM259, RUSF1, ZC3H7B, PRKCSH, PPP6R2, INF2, CLUH, FBXL19, NUCB1,
NFE2L1, RAVER1, RPTOR, GRAMD4, CLCN7, SULT2A1, HSD3B2, REXO1, FBRS, HUWE1, SCARB1, SEPTIN9, PRRC2A, U2AF2, RALGDS, H6PD, CLPTM1, SLC26A1, PPP6R1, TNPO2, STRN4, NUMA1, MOGS, MYO18A, ATP13A1,
SYMPK, DGCR2, GNB2, EIF4G1, HTT, NOMO1, OGDH, STAR, USP5, AKAP8L, GAA, RP11-958N24.1, FDX1, SLC66A2, TAOK2, CHERP, CDC42BPB, MAN2C1, KLC2, CIC, SLC4A2, INPPL1, SBF1, DCAF15, ZNF865,
ARFGAP1, CENPB, PLCG1, CNOT3, PI4KA, POM121, PKD1P1, RNF40, ANAPC2, NOP9, GCN1, GANAB, UBA1, PRPF8, SUPT6H, TPCN1, TMEM63B, LYVE1, ATRN, LDHD, PFKL, NR5A1, EPHX1, CICP14, KDM5C,
SLC23A2, WDTC1, CMTR1, LONP1, CYP11B1, ALDH3A2, GRINA, ARHGEF11, MFN2, BAG6, PCYT2, C4A, MAZ, AMDHD1, ANKRD52, MST1, CYP17A1, OGFR, TNRC18, SPTAN1, FAM168B, PTPA, HSD11B1, ALDH4A1, GLUD1
